# Sebum Secreting cell - Large Intestine

Organism: Homo sapiens
Source: Enrichr library HuBMAP ASCTplusB augmented 2022
Set type: marker genes of a cell type
Resource: https://hubmapconsortium.github.io/ccf-asct-reporter/

Genes (101):
- RP11-274B21.5
- RP11-286H14.4
- RP11-273P3.1
- RP11-274B21.2
- RP11-293G6__B.8
- RP11-287D1.3
- RP11-28O3.1
- RP11-286N22.8
- RP11-272L13.4
- RP11-270C12.3
- RP11-288D15.1
- RP11-274E7.1
- RP11-292K15.1
- RP11-271C24.3
- RP11-293I14.2
- RP11-290I21.2
- RP11-272G22.1
- RP11-272G22.3
- RP11-281P11.1
- RP11-288K12.1
- RP11-294C11.1
- RP11-281O15.2
- RP11-274B21.12
- RP11-285A15.1
- RP11-293A21.2
- RP11-293B7.1
- RP11-284L19.1
- RP11-288H12.3
- RP11-28B23.1
- RP11-274B21.3
- RP11-283C24.2
- RP11-28P17.3
- RP11-281O15.5
- RP11-287F9.1
- RP11-290L7.5
- RP11-294C11.10
- RP11-281H11.2
- RP11-293D9.2
- RP11-284B18.3
- RP11-270B14.1
- RP11-272J7.6
- RP11-288G3.3
- RP11-289I10.2
- RP11-272G22.2
- RP11-274B21.13
- RP11-282M16.1
- RP11-290L7.3
- RP11-291C6.1
- RP11-290L1.7
- RP11-291H24.1
- RP11-281J9.1
- RP11-274J15.2
- RP11-271K11.6
- RP11-288C17.3
- RP11-291L22.9
- RP11-274E6.1
- RP11-292B8.2
- RP11-281O15.7
- RP11-294C11.11
- RP11-274E7.2
- RP11-286H14.1
- RP11-270M14.1
- RP11-288E14.2
- RP11-291L19.1
- RP11-294C11.3
- RP11-288C17.1
- RP11-288G3.4
- KRT7 (keratin 7)
- RP11-286B5.1
- RP11-290D2.5
- RP11-289E15.1
- RP11-286H14.2
- RP11-293F5.8
- RP11-271K11.1
- RP11-274B18.3
- RP11-270L13.1
- RP11-271K11.5
- RP11-272M24.2
- RP11-272L13.2
- RP11-290O12.1
- RP11-270F18.2
- RP11-293K19.1
- RP11-290L1.4
- RP11-274B21.4
- RP11-282M24.1
- RP11-291O7.1
- RP11-285M22.2
- RP11-289A15.1
- RP11-289I10.3
- RP11-281B1.2
- RP11-292K15.2
- RP11-293B20.2
- RP11-292I17.1
- RP11-284H12.1
- RP11-290P14.2
- RP11-290H9.2
- RP11-290L1.6
- RP11-272P10.3
- RP11-287J9.1
- RP11-274B21.1
- RP11-289K10.1
